GO term: thymidine phosphorylase activity
Species: Escherichia coli K-12
Database: Gene Ontology annotations
Description: Catalysis of the reaction: thymidine + phosphate = thymine + 2-deoxy-D-ribose 1-phosphate.
Identifier: GO:0009032
Parent terms: is a pyrimidine-nucleoside phosphorylase activity
Aspect: molecular function
Evidence codes: EXP inferred from experiment; IBA biological aspect of ancestor; IDA direct assay; IEA electronic annotation; ISS sequence or structural similarity

Genes annotated directly (2):
- deoA (thymidine phosphorylase): enables, IDA PMID:4935199; IEA; IBA; ISS PMID:9924029
- ppnP (nucleoside phosphorylase PpnP): enables, EXP PMID:27941785; IEA
